# osmotic integrity variant

Organism: Caenorhabditis elegans
Source: WormBase phenotype annotations

Any variation in the process involved in the maintenance of an internal equilibrium of water within an organism, compared to control.

Genes whose perturbation gives this phenotype (4):
- hsf-1 (Heat shock transcription factor hsf-1): (RNAi) WBPaper00035154
- daf-16 (Forkhead box protein O): (RNAi) WBPaper00035154
- aak-2 (5'-AMP-activated protein kinase catalytic subunit alpha-2): (allele) WBPaper00032396
- clh-1 (CBS domain-containing protein): (allele) WBPaper00003816

Further genes annotated to more specific terms (177):
cpl-1, piga-1, vha-17, czw-1, snap-1, unc-74, emb-30, algn-2, asp-4, sec-24.2, gna-2, ykt-6, cyk-3, rpl-30, arf-1, C47G2.3, K10D2.5, csg-1, dad-1, ran-1, cdk-1, ptc-1, syx-5, asp-3, Y51A2A.4,
emc-2, rab-6.1, syx-4, memi-3, vha-14, mek-2, csg-6, rme-2, ribo-1, ifet-1, imb-3, npp-20, fasn-1, clp-10, cpg-1, trcs-1, cbd-1, cgh-1, cpz-2, cta-3, sds-22, cyp-31A2, fdps-1, rpn-3, emb-1,
B0280.17, csg-3, csg-8, unc-29, ggtb-1, R186.3, asp-1, rpn-7, rpt-5, vha-11, rsl-24D1, lin-45, rps-27A, emb-20, unc-63, cyp-31A5, hsp-4, clp-1, rplp-0, rmd-1, tfg-1, cpr-1, rpl-10a, agef-1, lpin-1,
ify-1, pod-1, puf-11, atp-3, T01C3.11, arp-11, hmgs-1, cct-5, rps-16, R186.8, gfat-2, linc-135, eif-3.I, emb-11, cpr-6, atx-2, cyp-31A3, perm-3, emb-27, vps-4, perm-1, plk-1, unc-50, rab-6.2, cdc-42,
F49C12.12, wee-1.3, emb-19, E02H9.3, emb-12, pars-1, eef-2, mig-22, puf-3, unc-38, sec-16A.1, cpg-2, ucr-11, perm-5, Y51H7C.41, apc-2, ostd-1, erfa-1, spcs-3, cogc-4, bec-1, H06I04.9, vha-19, gld-2, ccf-1,
stt-3, rpt-2, emb-8, vha-12, dhc-3, rack-1, oops-1, pab-1, perm-4, cpr-3, ptr-2, hmgr-1, egg-3, ctps-1, srp-6, dgtr-1, ZK686.3, egg-6, vha-4, K06H7.1, sqt-1, C07H6.10, gfat-1, sep-1, apc-1,
rab-1, trpp-3, snr-7, cct-2, eif-3.C, ostb-1, rab-11.1, tra-3, nud-1, atad-3, F45G2.8, C36A4.4, fars-1, F38A1.8, C14B9.15, chs-1, C49A9.9, let-711, vha-10, smgl-1, seip-1, pgm-3, sqv-4, fzy-1, pod-2,
perm-2, snr-1

Identifier: WBPhenotype:0000041
Parent terms: is a organism homeostasis metabolism variant
Child terms with annotated genes: hypoosmotic shock hypersensitive (21); eggshell formation variant (157)
